Phenotype: normal zygotic meiosis
Species: Schizosaccharomyces pombe
Database: PomBase single-locus phenotype annotations
Description: A cellular process phenotype in which the meiotic nuclear divisions are normal (i.e. indistinguishable from wild type) during a cycle of zygotic meiosis and sporulation. Zygotic meiosis and sporulation take place under conditions of continuous nitrogen starvation, in which haploid cells of the opposite mating types conjugate to form diploid zygotes that proceed immediately to undergo meiosis and sporulation.
Identifier: FYPO:0004795
Synonyms: normal meiosis during zygotic meiosis; normal zygotic meiotic nuclear division
Parent terms: is a normal meiosis

Genes whose perturbation gives this phenotype (6):
- pat1 (serine/threonine protein kinase Ran1/Pat1): pat1-NES (fusion_or_chimera, Not assayed or wild type, microscopy) PMID:41298081
- pfa3 (palmitoyltransferase Pfa3): pfa3delta (deletion, microscopy) PMID:36650056
- pfa5 (palmitoyltransferase Pfa5): pfa5delta (deletion, microscopy) PMID:36650056
- rgs1 (G-protein-signaling regulator Rgs1): rgs1delta (deletion, microscopy) PMID:11554925
- rho3 (Rho family GTPase Rho3): rho3delta (deletion, microscopy) PMID:36650056
- tel2 (TTT co-chaperone complex LRR repeat subunit Tel2): tel2-S490A/T493A (amino_acid_mutation, Not assayed or wild type, microscopy) PMID:27935167
